Gene list: apoptotic mitochondrial changes
Species: Homo sapiens
Database: Harmonizome dataset GO Biological Process Annotations 2015
Description: The morphological and physiological alterations undergone by mitochondria during apoptosis. (Gene Ontology, GO_0008637)
Link: http://amigo.geneontology.org/amigo/term/GO:0008637
Set type: biological process

Genes (58):
ACAA2, AIFM2, AKT1, ATF2, ATG3, ATP2A1, ATP7A, BAD, BAK1, BAX, BCL2, BCL2L1, BCL2L11, BID, BIK, BLOC1S2, BNIP3, BNIP3L, CAMK2A, CASP3, CCAR2, CCK, CLU, DAP3, DNM1L,
ERBB4, EYA2, FIS1, GCLC, GCLM, GGCT, HK2, IFI6, IFIT2, JTB, JUN, MAP3K1, MAPK9, MCL1, MFF, MTCH2, NAIF1, NDUFS1, NPTX1, PIM2, PMAIP1, PPIF, PPP2CB, RHOT1, RHOT2,
RTL10, SFN, SLC25A4, SOD2, THEM4, TIMM50, TP53, TP73
